Organism: Homo sapiens
Source: KEA3, Cheng.PPI library
Content: binding partners compiled by Cheng and colleagues

Interacting proteins (79):
IKBKG, PDK2, PA2G4, STUB1, FSCN1, PSMD6, EIF3I, WNK2, SLC1A3, EZR, SF3B2, VARS1, NEDD4L, MYH1, DDX6, RPL3, MARCKS, BRAF, WNK1, KPNA2, RABAC1, NASP, HNRNPM, HNRNPL, PPIAL4D,
ATP5F1D, VCP, PAICS, MAGEA1, EIF3F, PIP, NEDD4, PFAS, CUL1, MOB1A, LTF, WNK4, MAPT, PSMA6, PIK3CA, PDK1, RICTOR, LETM1, RPS3A, SYVN1, GANAB, KCNJ1, GSK3B, CBR3, COMMD1,
GAPDH, TMEM184C, GSK3A, CS, CAMKK1, NHERF2, SCNN1B, PDPK1, TSLIG3B, TUFM, CD40, FOXO3, HYOU1, NEK6, HSPA4, CARHSP1, CAMKK2, CDC37, PPP2CA, IPO4, MAPK7, OLA1, PABPC1, RAF1, GDI2,
ELAVL1, MLLT3, GADD45G, CREB1

Kinase: SGK1 (serum/glucocorticoid regulated kinase 1)
